Disease: developmental and epileptic encephalopathy 55
Species: Saccharomyces cerevisiae S288C
Database: Alliance of Genome Resources disease annotations
Description: A developmental and epileptic encephalopathy characterized by onset in the first weeks or months of life of refractory seizures, profoundly impaired intellectual development, absent speech, spastic quadriplegia, and dyskinetic movements that has material basis in homozygous or compound heterozygous mutation in the PIGP gene on chromosome 21q22.
Identifier: DOID:0080283
Synonyms: DEE55; early infantile epileptic encephalopathy 55; EIEE55; glycosylphosphatidylinositol biosynthesis defect 14; GPIBD14; PIGP-related condition
Parent terms: is a early infantile epileptic encephalopathy; is a autosomal recessive disease; is a developmental and epileptic encephalopathy; is a Glycosylphosphatidylinositol Deficiency
Evidence codes: IEA electronic annotation

Associated genes (1):
- GPI19 (phosphatidylinositol N-acetylglucosaminyltransferase GPI19): implicated via orthology, IEA based on PIGP (Hsa)
